Set: Kidney-L2-B
Species: Homo sapiens
Database: Enrichr library Azimuth 2023
Set type: marker genes of a cell type
Resource: https://azimuth.hubmapconsortium.org/

Genes (9):
RALGPS2 ARHGAP24 INPP5D ARHGAP15 MS4A1 MARCHF1 PAX5 BANK1 IGHM
